# PD229010

Organism: Homo sapiens
Source: Probes & Drugs

Targets (7):
- RORC (RAR related orphan receptor C): biochemical pActivity 4.45
- RAB9A (RAB9A, member RAS oncogene family): biochemical pActivity 6.1
- FFP: biochemical pActivity 4.85
- POLB (DNA polymerase beta): biochemical pActivity 4.4
- MAPT (microtubule associated protein tau): biochemical pActivity 5.03
- FTL (ferritin light chain): biochemical pActivity 4.5
- NPC1 (NPC intracellular cholesterol transporter 1): biochemical pActivity 5.85
